# negative regulation of viral transcription

Organism: Bos taurus
Source: Gene Ontology annotations
Aspect: biological process
Evidence codes: IEA electronic annotation; ISS sequence or structural similarity

Any process that stops, prevents, or reduces the frequency, rate or extent of viral transcription.

Genes annotated directly (1):
- ZFP36 (ZFP36 ring finger protein): involved in, IEA; ISS

Genes annotated directly: involved in, IEA (4):
- LARP7 (La ribonucleoprotein 7, transcriptional regulator)
- TRIM27 (tripartite motif containing 27)
- UBP1 (upstream binding protein 1)
- HEXIM1 (HEXIM P-TEFb complex subunit 1)

Identifier: GO:0032897
Synonyms: down regulation of viral transcription; down-regulation of viral transcription; downregulation of viral transcription
Parent terms: is a regulation of viral transcription; is a negative regulation of viral process
Regulates: negatively regulates viral transcription
